ASAP complex
Homo sapiens, Gene Ontology annotations

A protein complex involved in regulation of mRNA processing and apoptosis. It binds to RNA in a sequence-independent manner and is recruited to the EJC prior to or during the splicing process. In humans the core proteins are RNPS1, SAP18 and ACIN1.

Identifier: GO:0061574
Parent terms: is a protein-containing complex
Aspect: cellular component
Evidence codes: IBA biological aspect of ancestor; IDA direct assay; IPI physical interaction

Genes annotated directly (4):
- ACIN1 (apoptotic chromatin condensation inducer 1): part of, IDA PMID:12665594; IPI PMID:12665594; IBA
- SART3 (spliceosome associated factor 3, U4/U6 recycling protein): part of, IBA
- RNPS1 (RNA binding protein with serine rich domain 1): part of, IDA PMID:12665594; IPI PMID:12665594; IBA
- SAP18 (Sin3A associated protein 18): part of, IDA PMID:12665594; IPI PMID:12665594
